BL405 (RFC3)
Homo sapiens, Harmonizome dataset NURSA Protein Complexes

Set type: protein complex
Association: protein-protein complex associations by identification of protein in complex recovered using IP-MS
Measurement: protein complex by immuno-precipitation followed by mass spectrometry

Genes (223):
ACTG1, ACTG2, ACTL6A, AHNAK, ANLN, API5, ARCN1, ARFGAP3, BAG6, BCL7B, BTBD16, CALCOCO2, CAPG, CCAR2, CCT2, CCT3, CCT4, CCT7, CDC42EP1, CDC42EP4, CDC5L, CEP350, CHD5, CHD9, CKAP5,
CLASP1, CNOT1, COMMD4, COPA, COPG1, CPSF2, CSE1L, CSTF1, CSTF2, CSTF2T, CSTF3, DCD, DDX17, DDX21, DDX27, DDX39A, DDX3X, DDX3Y, DDX5, DDX52, DDX6, DEK, DNM2, DSP, EEF1A1,
EEF1A2, EIF4A2, EIF4A3, FHL3, FLNA, FN1, FNBP4, FUBP1, FUS, GAR1, GATAD2A, GATAD2B, GCN1, GEMIN5, GSPT1, GTF2H2C_2, GTF2I, GTF3C1, GTF3C3, HCFC1, HDAC1, HDLBP, HELLS, HNRNPK, HNRNPLL,
HNRNPR, HNRNPU, HSP90AA1, HSP90AB1, HSP90B1, HSPA1B, HSPA1L, HSPA2, HSPA5, HSPA6, HSPA8, HSPD1, IGFBP3, IMPACT, IPO7, IPO9, KCTD20, KDM1A, KHDRBS1, KIF11, KIF22, KIFC1, KPNB1, LMNA, MAD1L1,
MAGED2, MAP2K1, MAP2K2, MAP7D3, MATR3, MEF2D, MEN1, MKI67, MLH1, MROH1, MSH2, MSH6, NACC1, NAT10, NCAPG, NCAPH2, NCOA3, NDRG1, NELFA, NELFCD, NFRKB, NIBAN2, NOP58, NPM1, NUMA1,
NUP153, OCIAD1, ORC5, PAPSS2, PARP1, PATZ1, PCBP1, PCBP2, PCBP3, PCDHB16, PCM1, PHC3, PHF8, PHGDH, PKP3, PLOD3, POLDIP3, POLR1A, POLR1B, POLR1E, PRPF19, PTBP1, PUF60, QKI, RAD50,
RANBP2, RANGAP1, RAVER1, RBBP4, RBM25, RBMX, RCN1, RFC1, RFC2, RFC3, RFC4, RFC5, RFX3, RFX5, RFXAP, RIF1, RPA1, RPL8, RPLP0, RPS6KA4, RUVBL1, RUVBL2, SAMD1, SCAF4, SCAF8,
SENP1, SFPQ, SLC46A3, SLX9, SMARCA4, SMARCB1, SMARCC2, SMC2, SPTY2D1, SRP68, SRRM2, STAT5B, STK25, SYDE1, SYMPK, TAF6, TARDBP, TARS3, TBL1XR1, TCERG1, TCOF1, TLN1, TMPO, TOP1, TOP2A,
TOP2B, TRIM33, TRIP13, TUBA1C, TUBA3E, TUBB, TUBB2A, TUBB4B, TUBB6, U2AF1, UBAP2L, UNC45A, URI1, VIM, WASHC5, WIZ, WRNIP1, WTAP, XPO1, XRCC1, XRCC5, YLPM1, ZC3H11A
